Organism: Homo sapiens
Source: Probes & Drugs

Targets (7):
- FBXO3 (F-box protein 3): biochemical pActivity 4.4
- CNA1 (cornea plana 1 (autosomal dominant)): cellular pActivity 4.34
- HSP90AA1 (heat shock protein 90 alpha family class A member 1): biochemical pActivity 5.39
- CAWG_05553: cellular pActivity 5.52
- RORC (RAR related orphan receptor C): biochemical pActivity 5.6
- SKA: biochemical pActivity 5.14
- PF3D7_1443900: biochemical pActivity 5.13

Compound: WAY-337366
